Disease: autosomal recessive limb-girdle muscular dystrophy type 2S
Species: Homo sapiens
Database: Alliance of Genome Resources disease annotations
Description: An autosomal recessive limb-girdle muscular dystrophy that has material basis in homozygous mutation in the TRAPPC11 gene on chromosome 4q35.
Identifier: DOID:0110287
Synonyms: AUTOSOMAL RECESSIVE LIMB-GIRDLE MUSCULAR DYSTROPHY TYPE R18; LGMD2S; LGMDR18; limb-girdle muscular dystrophy, autosomal recessive 18; limb-girdle muscular dystrophy, type 2S; TRAPPC11-RELATED CONDITION
Parent terms: is a autosomal recessive limb-girdle muscular dystrophy
Evidence codes: IAGP association of genotype and phenotype; IEA electronic annotation

Associated genes (1):
- TRAPPC11 (trafficking protein particle complex subunit 11): implicated via orthology, IEA based on trappc11 (Dre) | implicated, IAGP
